CLC chloride channel and transporter family (CLCN)
Homo sapiens, HGNC gene groups

References: PMID:38027030.

Identifier: HGNC group 302
Parent terms: subgroup of Chloride channels

Members (9):
CLCN1, CLCN2, CLCN3, CLCN4, CLCN5, CLCN6, CLCN7, CLCNKA, CLCNKB
